GO term: nucleus organization
Species: Candida tropicalis MYA-3404
Database: Gene Ontology annotations
Description: A process that is carried out at the cellular level which results in the assembly, arrangement of constituent parts, or disassembly of the nucleus.
Identifier: GO:0006997
Synonyms: nuclear organisation; nuclear organization
Parent terms: is a organelle organization
Child terms with annotated genes: karyogamy (3); nuclear envelope organization (3); nucleolus organization (2)
Aspect: biological process
Evidence codes: IEA electronic annotation

Genes annotated directly (2):
- MYO2 (myosin 2): acts upstream of or within, IEA
- RAD54 (DNA-dependent ATPase): acts upstream of or within, IEA

Further genes annotated to more specific terms (7):
SIR2, CTRG_03829, JEM1, KAR3, USO5, CTRG_00357, CTRG_05713
